Organism: Rattus norvegicus
Source: Gene Ontology annotations
Aspect: biological process
Evidence codes: ISO sequence orthology

Genes annotated directly (1):
- Rac1 (Rac family small GTPase 1): acts upstream of or within, ISO

Further genes annotated to more specific terms (20):
Bmpr1a, Dab1, Dll1, Dmd, Egr2, Hoxa1, Hoxb1, Hoxb2, Hspa5, Kcna2, Kif14, Nrp1, Nrp2, Pax2, Plxna3, Plxna4, Sema3a, Sema3f, Tfap2a, Usp9x

GO term: anatomical structure arrangement
The process that gives rise to the configuration of the constituent parts of an anatomical structure. This process pertains to the physical shaping of a rudimentary structure. Anatomical structures can be macroscopic such as a carpel, or microscopic such as an acrosome.
Identifier: GO:0048532
Synonyms: anatomical structure structural organization; organization of an anatomical structure; structural organization
Parent terms: is a developmental process; part of anatomical structure morphogenesis
Child terms with annotated genes: optic cup structural organization (1); hindbrain structural organization (2); cerebellum structural organization (2); rhombomere structural organization (1); cranial nerve structural organization (13); cerebellar granular layer structural organization (1); cerebellar Purkinje cell layer structural organization (2); cerebellar cortex structural organization (3); mesoderm structural organization (1)
